Organism: Homo sapiens
Source: Harmonizome dataset DGIdb Drug Targets 2026
Set type: drug
Association: protein-drug associations by data aggregation and curation
Measurement: association by data aggregation

Genes (9):
SLC22A1 GRIN3B GRIN3A GRIN2D GRIN2C GRIN2A GRIN1 GRIN2B EHMT2

Gene set: AMANTADINE HYDROCHLORIDE
Link: https://dgidb.org/results?searchType=drug&searchTerms=AMANTADINE HYDROCHLORIDE
